Phenotype: neuroglioblast
Species: Drosophila melanogaster
Database: FlyBase phenotype annotations (phenotypic class, or the anatomical structure affected)
Description: Precursor cell that gives rise to both neurons and glia (Hartenstein, 2011).
Identifier: FBbt:00005147
Synonyms: neuro-glioblast; NGB
Parent terms: is a neuroblast
Child terms with annotated genes: neuroblast NB2-5 (2); neuroblast NB7-4 (5); neuroblast NB2-3 (1); type I neuroglioblast (15); type II neuroglioblast (1)

Genes whose perturbation gives this phenotype (1):
- sim (single-minded): sim<2> (embryonic stage 12) PMID:17457927

Further genes annotated to more specific terms (20):
- pros (prospero)
- CycE (Cyclin E)
- hth (homothorax)
- slp1 (sloppy paired 1)
- mira (miranda)
- Abd-B (Abdominal B)
- mid (midline)
- pbl (pebble)
- abd-A (abdominal A)
- SoxN (SoxNeuro)
- CycA (Cyclin A)
- N (Notch)
- Delta (delta)
- exd (extradenticle)
- comm (commissureless)
- brk (brinker)
- hh (hedgehog)
- svp (seven up)
- stg (string)
- cas (castor)
